# rixosome complex

Organism: Candida albicans SC5314
Source: Gene Ontology annotations
Aspect: cellular component
Evidence codes: IBA biological aspect of ancestor

A conserved RNA endonuclease complex required for spreading and epigenetic inheritance of heterochromatin. The rixosome contains six unique subunits: three structural subunits (Crb3, Rix1, and Ipi1) which form the core of the complex, and three catalytic subunits (the endonuclease Las1, the polynucleotide kinase Grc3, and the AAA-type ATPase Mdn1), which are involved in the processing of ribosomal RNA precursors. All subunits are essential for viability and are conserved from yeast to mammals, including humans.

Genes annotated directly (2):
- CAALFM_CR03940WA (uncharacterized protein): part of, IBA
- IPI3: part of, IBA

Identifier: GO:0120330
Parent terms: is a endoribonuclease complex
